DLEU1-AS1 (DLEU1 antisense RNA 1)
Homo sapiens, LncTarD

Negatively regulated targets (1):
- MIR506 (microRNA 506): Ovarian cancer, cell migration(+);cell invasion(+); PMID 31081077
